# SNRK (SNF related kinase)

Organism: Homo sapiens
Source: KEA3, GTEx.coexp library
Content: genes co-expressed with the kinase across GTEx samples

Co-expressed genes (300):
ACKR1, ACKR3, ACVR2A, ADAM15, ADCY4, ADGRF5, ADGRL4, ADRA2A, ADRB2, AFAP1L1, AGTR1, ANGPTL2, APOL3, APOLD1, ARAP3, ARHGAP29, ARHGAP31, ARHGEF15, ARHGEF7, ARID1B, ARID4A, ARL15, ARRDC3, ATAD2B, ATF7,
ATXN3, ATXN7, AVPR2, BCL6B, BICRAL, BMP2, BMP6, BNIP2, BTG1, BTNL9, CALCRL, CASP4LP, CAV2, CAVIN2, CBLB, CCNL1, CD300LG, CD34, CD36, CD93, CDH5, CDKN1B, CFD, CLDN5, CLEC14A,
CLEC1A, CLEC2B, CLEC3B, CLIC2, CMAHP, CNOT2, CNOT6L, CPNE8, CREB1, CREBRF, CSNK1E, CTDSPL2, CTTNBP2NL, CYGB, CYP26B1, CYYR1, DENND4C, DENND6A, DIPK2B, DLL4, DOCK6, DOCK9, DUSP1, EBF1, EBF3,
ECSCR, EFNB1, EFNB2, EGFL7, ELF1, ELK3, EMCN, EPB41L4A, EPC1, ERG, ERICH1, ESAM, ETS1, ETS2, EVA1C, F2RL3, FAM124B, FAM13A, FAM162B, FAM241A, FAM89A, FCHO2, FGD5, FLI1, FLT1,
FLT4, FNBP4, GARRE1, GATAD2B, GFRAL, GIMAP4, GIMAP5, GIMAP6, GIMAP8, GNG11, GON4L, GPC3, GPR4, GSC, GSN, HBEGF, HDAC7, HECA, HGSNAT, HID1-AS1, HIPK3, HSPA12B, HTR1F, ICAM2, IL3RA,
INHBB, INO80D, ITIH5, ITPRIP, JAK1, JMJD1C, JUN, KANK3, KAT6A, KCTD12, KDM7A, KDR, KLF11, KLF3, KLF4, KLF6, KLF7, KLF8, KMT2E, LAMA3, LDB2, LHFPL6, LIFR, LIMA1, LINC00989,
LINC01140, LINC02237, LONRF1, LRCH1, LRIG2, LRIG3, LRRC32, LRRC70, LRRC8C, LVRN, LY6G5B, LYST, MAF, MAML2, MAP3K1, MAP3K2, MAP3K6, MBD2, MDM4, MED13L, MEOX1, MEOX2, MFAP3, MIDEAS, MMRN1,
MMRN2, MRTFB, MYCT1, NAB1, NCK1, NEDD9, NFIB, NIPBL, NOD1, NOSTRIN, NOTCH1, NOTCH4, NRP1, ODF2L, PAN3, PCAT19, PCDH12, PCGF3, PDGFB, PEAR1, PELI1, PELI2, PER1, PHIP, PICALM,
PKN3, PKP4-AS1, PLEKHG1, PLVAP, PLXND1, PML, PPARG, PRKCH, PRKD2, PTPN12, PTPRB, RALGAPA2, RAMP2, RAMP3, RAPGEF3, RASA2, RASIP1, RASSF1, RBMS1, RBMS2, RBP7, RBPJ, RELL1, REM1, RHOJ,
RICTOR, RLF, RNF125, ROBO4, S1PR1, SASH1, SCARF1, SDE2, SEC24B, SELP, SEMA3G, SENP7, SFSWAP, SH2D3C, SHE, SIAH1, SIK1, SLC10A6, SLC26A5, SLCO4A1-AS1, SLIT3, SNORD21, SNTB2, SOX17, SOX7,
SP3, SPRY1, SRSF3, SRSF4, STARD8, STEAP4, STIM2, STOM, SUN1, SUSD6, SWAP70, TACR1, TAMALIN, TANC1, TCF4, TCF7L1, TEK, TENT4A, TGFBR2, THAP9-AS1, THSD1, TIE1, TIMP3, TLL1, TMEM255B,
TNFRSF10A, TNMD, TNN, TRHDE-AS1, TSPAN14, TSPAN4, UHRF2, USHBP1, UTRN, UVRAG, VEGFC, VWF, WDR26, WNT11, XRN1, ZFP36, ZFP36L1, ZFP36L2, ZNF136, ZNF354B, ZNF366, ZNF548, ZNF791, ZNF792, ZNF800
